Disease: amelogenesis imperfecta type 1H
Species: Mus musculus
Database: Alliance of Genome Resources disease annotations
Description: An amelogenesis imperfecta that has material basis in homozygous or compound heterozygous mutation in the integrin beta-6 gene (ITGB6) on chromosome 2q24.
Identifier: DOID:0110064
Synonyms: AI1H; amelogenesis imperfecta type IH; ITGB6-related condition
Parent terms: is a autosomal recessive disease; is a amelogenesis imperfecta
Evidence codes: IEA electronic annotation

Associated genes (1):
- Itgb6 (integrin beta 6): implicated via orthology, IEA based on ITGB6 (Hsa)
